Compound: GNF4877
Species: Homo sapiens
Database: Probes & Drugs

Targets (13):
- CDK5 (cyclin dependent kinase 5): cellular pActivity 6.33
- CDK5R1 (cyclin dependent kinase 5 regulatory subunit 1): cellular pActivity 6.33
- CLK1 (CDC like kinase 1): biochemical pActivity 9.6; cellular pActivity 7.7
- CLK2 (CDC like kinase 2): cellular pActivity 8.23
- CLK3 (CDC like kinase 3): cellular pActivity 5.61
- CLK4 (CDC like kinase 4): cellular pActivity 7.68
- CSNK1E (casein kinase 1 epsilon): cellular pActivity 6.2
- DYRK1A (dual specificity tyrosine phosphorylation regulated kinase 1A): inhibitor; biochemical pActivity 8.22; cellular pActivity 8.35
- DYRK1B (dual specificity tyrosine phosphorylation regulated kinase 1B): cellular pActivity 8.11
- DYRK2 (dual specificity tyrosine phosphorylation regulated kinase 2): cellular pActivity 5.8
- DYRK3 (dual specificity tyrosine phosphorylation regulated kinase 3): cellular pActivity 5.25
- DYRK4 (dual specificity tyrosine phosphorylation regulated kinase 4): cellular pActivity 5.13
- GSK3B (glycogen synthase kinase 3 beta): inhibitor; biochemical pActivity 7.8; cellular pActivity 8.42
